Organism: Mus musculus (genes given as human orthologs)
Source: Harmonizome dataset Allen Brain Atlas Adult Mouse Brain Tissue Gene Expression Profiles
Set type: tissue
Association: gene-tissue associations by differential expression of gene across tissues
Measurement: gene expression by in situ hybridization

High expression (242):
SERPINB4, EFCAB5, SLC46A2, ANXA1, KLHL1, FOXA1, NTSR1, TACR3, KCND3, SLC6A3, QRICH2, CDC6, APBA1, PPP3R2, ISL2, ERBB4, CMBL, SDC2, SHCBP1, CHRNA1, LRRC3B, NTN1, LIX1, DDC, HGD,
IGSF10, NEDD9, GCH1, CHRNB3, OR4Q3, ALDH1A1, RMDN2, NTF3, EN1, CHCHD1, LGALS3, SAT2, RET, CHRNA5, PITX2, CNTNAP4, CCDC158, NAGS, FGF3, TIMCC, NUP155, TMPRSS3, FGF21, IL31RA, FAM181B,
PCDHA2, ADGRV1, GRIP2, IQCJ, DNASE1L3, F2R, UGT1A1, CMKLR1, P2RX3, SACK1D, TWIST2, CHRM5, CTNNA1, DECR1, KANSL1L, ADGB, FAM184A, GLCE, ACMSD, MBOAT1, B3GALT4, AKR1B1, GUCY2C, ABRA, CFAP251,
CPXM2, LRCH1, LPCAT1, CFTR, SLC18A2, PLB1, SLC39A4, RNF135, INO80C, SCN7A, CFAP107, SLC10A4, CHRDL1, LCLAT1, SERPINE2, MSH3, NOX4, SUSD1, ZNF618, TRIM7, MUC20, OR4D5, CRYBG2, COL11A1, DHPS,
FDFT1, BRCA2, RGN, SERPINA11, KCNS3, DENND1B, RAD51B, CSHL1, CFAP97, QPRT, PAPPA, SLAIN2, CISH, RAI14, CREBZF, NRIP2, C2orf80, LRRC55, PLA2R1, TTC5, SLCO1B3, LRRN4CL, TOR1AIP2, CHRNB1, CNTN1,
DNHD1, DRD2, OR52H1, NDNF, IDI1, IBA57, GTF2A1L, OR5A1, BET1, OR7A17, NUPR1, LDOC1, AK3, CARMIL3, SELP, CHAF1A, GHSR, ASB9, CADPS2, NHLH1, DNAJB8, DNAAF19, PLCXD2, HMGCS2, CCDC138,
C1orf146, FAM3C, IGF2, HDAC11, AIDA, CAND2, AKR1B10, SV2A, GRP, ECH1, LOC102723903, YDJC, BTF3L4, MAPK1IP1L, BEND5, OASL, ZNF275, PPM1N, CPNE1, PBX3, WNT5A, BLOC1S4, TMEM186, VHL, DLK1,
PNPLA2, GHR, MAIP1, LAIR1, AHCTF1, SEMA6D, GFRA1, MBD5, TPD52, FZD2, C11orf86, CASR, NATD1, WASF3, TEX12, CLSTN2, ACTL7B, IL13RA1, PARM1, ODF4, EBF3, MCEMP1, ARRDC2, FABP5, TEX11,
DPPA4, CDK18, ASNSD1, SLC25A13, CST3, RCAN2, SDSL, RPL26, MMP23B, ITLN1, CDKN1B, COLEC12, XPC, TEKTL1, GGCX, SUFU, METTL22, TCF25, GOLT1B, OMP, SLC22A16, HAUS2, PCDHB3, CES4A, GGCT,
CDH8, XRCC3, ERAP1, ATP6V1G1, VIT, TMTC4, VPS28, CHCHD5, MOSPD3, CEBPG, SETDB2, CMKLR2, RIT1, LIN28B, PAH, ANGPTL7, EPHX3

Low expression (293):
MAPK14 EIF2A LMNB1 WDR54 CCDC121 HIF1AN MAFB TMEM215 ZNF608 MAB21L4 SACK1A OAS3 ITPRIP SLC39A2 DUSP18 CAPG GRAP SHBG TNS4 TEX56P ELAPOR2 SEPHS2 TRIM11 SPATA22 C4orf17
DNAH10 SLC11A1 NEK3 GEN1 UNC13D TNFSF8 ANGEL1 FIRRM RAB3D JAZF1 ITGB1BP2 ATP10A RNF20 ADAM2 KLHL41 ZNF800 PRKCZ PRADC1 PTBP3 ADAMTS13 ORMDL2 STPG3 SELENBP1 DNAAF3 TNFAIP8
LCN6 AP1S2 RBMX SUN3 NASP CHST9 OR52J3 OCM MIDEAS TMEM202 CNEP1R1 NPM3 DNAI1 CA7 DYTN CHST14 RTN4RL2 TECRL C19orf67 CCDC57 ADAMTS14 SEPHS1 HUS1B CLEC18B TNNI2
PGM5 COBLL1 PPIL4 VEGFC GIMAP6 AKAP14 SORBS1 GLMN EFHC1 KCNS2 ITPA KRT79 NFAM1 LNX1 SPIN4 TM2D2 CCDC146 TRAT1 KLF12 ADCY1 WDR64 REN FOXA3 ADAMDEC1 MYORG
ZNF408 HIVEP3 ARL5B SLC9A3 SLURP1 CABCOCO1 WDR82 LRRIQ1 ISLR2 DMRTC2 PLPPR1 SLCO4C1 CYB5R2 PRR29 EIF1AD MTDH CA1 BAZ1A EYA2 ISG20L2 IFI44L VPS45 HKDC1 PGBDF FAM180A
KNL1 GPR141 MAPK15 INAVA MAGEB5 BARX1 NPB IFNA4 NUDT22 SCYL3 NUDT13 CTBP2 WNK4 SYNDIG1 FAM107A PCDHA13 DTNA GMPPB AGXT2 FLVCR1 PIM3 TBP TYW1 QTRT2 CALHM4
TMEM267 CENPP HSF1 MEIOB MYH3 LARP7 SYT8 ARHGAP32 NIFK GALK2 TREX2 FBXO47 SLC17A5 RNFT1 SLX4IP ADGRD1 WBP11 MCM6 COX11 LRRN4 TWIST1 ZNF316 GTSF1L TENT5D SNIP1
LIN54 E2F8 HARBI1 CBL TBX4 HLF DPP3 NOG PKP2 NRAS RBFOX1 PTPRR FBRSL1 ATL2 DIXDC1 TP73 PEBP4 ZIC3 TADA1 MSL2 KCTD17 H2BC7 POP5 IRF4 MRPS11
PLEKHG4 DYNC2I1 TBC1D30 LBR CA11 OR5AR1 SHC4 MGAT4A CIMAP1A NPR1 COL20A1 FYCO1 TRPV2 FCRL1 CD40LG IL17RE GP1BA PLCXD3 GNPTAB PRKCD RNF41 CIC TAF3 WNT10A HDAC1
PUS3 OIT3 PYROXD2 NLRP10 SCRT2 IPO11 ARAP1 PLEKHA4 DPF3 IRS2 TMED6 ZBTB16 ANGPTL4 CLIC5 PINX1 SPTB NELL1 GKN1 SLC22A14 FNDC3B TSSK2 TTC9B MNAT1 TXK STAC
TRIM60 STOML3 C16orf46 EEF1AKMT2 MSTN GSTK1 NMNAT1 ACKR5 PKIB ERICH6 ADGRG7 SMOX ERCC6L2 SLC46A1 ABCA6 FAM91A1 ZWILCH C15orf40 CBR4 ZDHHC1 NUP62 SLC26A9 HMGCL KRT36 GSKIP
SLC66A1 ADORA1 TRMT44 HFM1 DRC5 SSTR4 CTCF CCR9 CELSR1 KLHDC1 TMEM273 R3HCC1L PSMD8 CYTH2 JAGN1 FEZF2 MINDY3 SAPCD2

Gene set: Ventral tegmental area
Unpaired midbrain region situated in the ventromedial portion of the reticular formation. The VTA is medial to the substantia nigra and ventral to the red nucleus, and extends caudally from the posterior hypothalamus in the diencephalon. The VTA contains dopamine neurons that project to various limbic and cortical areas and is a critical component of the brain's reward circuitry. (Uber Anatomy Ontology, UBERON_0002691)
